negative regulation of nitric oxide biosynthetic process
Rattus norvegicus, Gene Ontology annotations

Any process that stops, prevents, or reduces the frequency, rate or extent of the chemical reactions and pathways resulting in the formation of nitric oxide.

Identifier: GO:0045019
Synonyms: down regulation of nitric oxide biosynthetic process; down-regulation of nitric oxide biosynthetic process; downregulation of nitric oxide biosynthetic process; negative regulation of nitric oxide anabolism; negative regulation of nitric oxide biosynthesis; negative regulation of nitric oxide formation
Parent terms: is a negative regulation of biosynthetic process; is a regulation of nitric oxide biosynthetic process
Regulates: negatively regulates nitric oxide biosynthetic process
Aspect: biological process
Evidence codes: IDA direct assay; IEA electronic annotation; IMP mutant phenotype; ISO sequence orthology; ISS sequence or structural similarity

Genes annotated directly (21):
- AABR07054614.1: involved in, IEA
- Acp5 (acid phosphatase 5, tartrate resistant): acts upstream of or within, ISO
- Arg2 (arginase 2): involved in, IMP PMID:16537391
- Atp2b4 (ATPase plasma membrane Ca2+ transporting 4): involved in, IEA; ISO
- Cav1 (caveolin 1): acts upstream of or within, ISO
- Dynll1 (dynein light chain LC8-type 1): acts upstream of or within, IDA PMID:8864115 | involved in, IDA PMID:8864115
- Epor (erythropoietin receptor): involved in, IMP PMID:10489101
- Gimap5 (GTPase, IMAP family member 5): involved in, IMP PMID:9519713
- Il10 (interleukin 10): involved in, IDA PMID:17017555
- Il4 (interleukin 4): involved in, IDA PMID:18182309
- Khsrp (KH-type splicing regulatory protein): involved in, ISS; ISO
- Mir199a2 (microRNA 199a-2): involved in, IMP (occurs in lung) PMID:27038547; ISO
- Mir92a1 (microRNA 92a-1): acts upstream of, ISO
- Mir92a2 (microRNA 92a-2): acts upstream of, ISO
- Oprm1 (opioid receptor, mu 1): involved in, ISS; ISO
- Ptgis (prostaglandin I2 synthase): involved in, ISS; ISO
- Rgn (regucalcin): involved in, IMP PMID:12686401
- Sigmar1 (sigma non-opioid intracellular receptor 1): involved in, IDA PMID:9804655
- Tspo (translocator protein): involved in, IDA PMID:14678758
- Wdr35 (WD repeat domain 35): involved in, IDA PMID:18671723
- Zc3h12a (zinc finger CCCH type containing 12A): acts upstream of, ISO | involved in, ISS; IEA; ISO

Genes annotated directly: involved in, ISO (4):
- Gla (galactosidase, alpha)
- Prl (prolactin)
- Rock2 (Rho-associated coiled-coil containing protein kinase 2)
- Sirpa (signal-regulatory protein alpha)
